Fc-gamma receptor signaling pathway
Sus scrofa, Gene Ontology annotations

The series of molecular signals initiated by the binding of the Fc portion of immunoglobulin G (IgG) to an Fc-gamma receptor on the surface of a target cell, and ending with the regulation of a downstream cellular process, e.g. transcription. The Fc portion of an immunoglobulin is its C-terminal constant region.

Identifier: GO:0038094
Synonyms: Fc-gamma receptor signalling pathway
Parent terms: is a Fc receptor signaling pathway
Child terms with annotated genes: Fc-gamma receptor signaling pathway involved in phagocytosis (3)
Aspect: biological process
Evidence codes: IEA electronic annotation

Genes annotated directly: involved in, IEA (5):
CD247 FCGR1A FCGR3A LCK LOC110260307

Further genes annotated to more specific terms (3):
- NOS2 (nitric oxide synthase 2)
- MYO1G (myosin IG)
- IFNG (interferon gamma)
